Organism: Homo sapiens
Source: Probes & Drugs

Targets (11):
- CHRM2 (cholinergic receptor muscarinic 2): biochemical pActivity 6.41
- CHRM1 (cholinergic receptor muscarinic 1): biochemical pActivity 8.26
- KMT2A (lysine methyltransferase 2A): biochemical pActivity 4.4
- CYP1A2 (cytochrome P450 family 1 subfamily A member 2): biochemical pActivity 5.45
- CYP2C19 (cytochrome P450 family 2 subfamily C member 19): biochemical pActivity 4.8
- TSHR (thyroid stimulating hormone receptor): biochemical pActivity 5.5
- CYP3A4 (cytochrome P450 family 3 subfamily A member 4): biochemical pActivity 4.7
- ALOX15 (arachidonate 15-lipoxygenase): biochemical pActivity 4.7
- LMNA (lamin A/C): biochemical pActivity 7.55
- MEN1 (menin 1): biochemical pActivity 4.4
- CYP2D6 (cytochrome P450 family 2 subfamily D member 6 (gene/pseudogene)): biochemical pActivity 5.35

Compound: Nitrocaramiphen hydrochloride
